# positive regulation of TORC2 signaling

Organism: Candidozyma auris
Source: Gene Ontology annotations
Aspect: biological process
Evidence codes: IEA electronic annotation

Any process that activates or increases the frequency, rate or extent of TORC2 signaling.

Genes annotated directly (1):
- B9J08_003986: acts upstream of or within, IEA

Identifier: GO:1904515
Synonyms: positive regulation of TORC2 signal transduction; up regulation of TORC2 signal transduction; up regulation of TORC2 signaling; up-regulation of TORC2 signal transduction; up-regulation of TORC2 signaling; upregulation of TORC2 signal transduction
Parent terms: is a positive regulation of TOR signaling; is a regulation of TORC2 signaling
Regulates: positively regulates TORC2 signaling
